# polyubiquitin modification-dependent protein binding (GO:0031593)

Organism: Danio rerio
Source: FishEnrichr library GO Molecular Function 2018
Set type: genes annotated to a Gene Ontology molecular function

Genes (25):
sprtn, bag6l, rad23b, rnf168, si:dkey-37f18, rnf169, ikbkg, psmd4a, psmd4b, rad23aa, zgc:136908, tnfaip3, vcp, uimc1, zranb1a, abraxas1, sqstm1, ubxn1, rad23ab, babam2, optn, mindy1, brcc3, otud7b, zranb1b
